TIE1 (tyrosine kinase with immunoglobulin like and EGF like domains 1)
Homo sapiens, KEA3, STRING library

Content: functional partners from STRING

Associated proteins (791):
NTNG1 CFAP53 SOX10 SELP DCBLD2 SHC1 GRAP TNNT2 GRB2 CSPG4 SRC PLCB4 EPHB4 JUN SLC44A2 CSF1 CD63 GATA1 EGFL7 RHOQ PLCD4 TIMP2 GFAP CXCL5 SEMA4C
LMTK3 ARAP3 RAC2 FGF12 ZYX HEY2 DOCK2 PROX1 PTPN6 DOCK5 H2BC21 MYOG PSMD5 SNRK PLCB3 POFUT1 KIF21B NTN5 PIK3R2 PDGFD REL ENPEP ERF MAP1LC3A SMOX
LAMP1 MST1R SPRY2 GRAP2 UBQLN1 MUSK RARG CREB3L2 MAPRE3 PHC3 SHH GRB14 SOX2 MMRN2 PTK7 MET ESYT1 NCK2 VWA7 MMP9 DOCK4 COL18A1 SOX18 PTPRCAP NR2F2
ECSCR GPC6 PCDH7 SEMA3B OPA1 ATR SVEP1 ASPSCR1 CSF3 SP7 MAPK1 RAPSN IGDCC3 DNM2 NEDD8 TAOK3 IGF1 EPO GPC3 CYCS ICAM1 FGF5 BMP2 RPS3A TBK1
TAGLN SP8 FGF23 PARK7 F2 CHMP4B COL1A1 ETV2 CCN2 F2R POTEF FGF20 CBLC VPS72 DOK4 FES HSF5 LSM5 PLCH2 INS UBL4A EPHA4 CCL2 ANGPTL1 EPHA1
ESR1 BDNF SLC2A1 GRAPL FOXO1 CREB3 SOD1 GDF2 RYK EPHB2 VASH1 SPRY1 LRIT3 SMAD2 VLDLR CD101 ROR1 AGRN ERP29 COL6A3 SNAI2 MSTO1 CDC42 CFI POU5F1
PLCD3 COL4A3 EDNRB TGFBR2 FLRT3 EFNB2 EPCAM SPRY4 FOLR2 HPSE IL34 ROR2 RAB11A CTTN PLCG1 EPPIN PTPRG RPS27A MYL2 SEMA6A CD44 ADORA1 EMCN NMUR2 FAS
MYOD1 HOXB5 UBQLNL DOK7 H3-7 CD34 SEMA4F PF4 CFL1 LMNA EPAS1 SPRED1 TGM5 CLEC14A MSX1 PI15 AOC3 FGF22 CLEC2B ITGB2 PLEK SYCP3 OASL SIN3A SEMA3F
TRAF7 UGT8 CLDN5 CLEC10A ZNF366 HOXD1 VCL ETFDH RNF112 VAV1 ZNF675 SEMA3E BMP10 CLEC3A RAC1 KLB ADCY10 WNT4 NUMA1 NTN1 PTPRJ WNT5A AKT1 CREB1 DOK3
MTOR ABL1 CBL NKX2-5 KLF2 PLCL2 RHOJ ICAM2 DDR2 PLXND1 ELK4 ETV4 NTNG2 HRC ESYT2 FGF6 ADGRA2 MMRN1 HMCN1 GTF2I EPHA8 E2F4 EEA1 DOCK1 CAVIN2
IGSF8 PDGFB NTN3 GGTLC3 SMAD4 TCF21 HIF1A APLNR CLTC CTNNB1 ECT2L STAT5A TBX18 DIAPH3 TWIST1 GATA4 LMTK2 GOLGA2 STAT3 LGR5 ANGPTL8 ADCY6 KIT CTNND1 KIF17
VSTM4 ITGAV PTPRB RASA1 SELL MRGBP DVL1 ANGPT2 CDC42EP3 TM4SF18 MYH11 TJP1 TLR9 MSN ARHGAP18 CASP3 JAG1 ANGPTL3 SIGLEC1 SOX17 UTRN ACVR1 MXRA8 HAPLN2 VASH2
IGFBP7 MGAM USHBP1 DOK6 FMNL1 SEMA5A ITGAM TOMM20 CRK PDPN PI3 MCAM SPRY3 CFP CSF1R PDGFC PYDC1 ACTB WAS FGF18 DNM1 ABL2 GABARAPL2 TAL1 EP300
UBD SYP RAC3 ALB UBQLN3 ADAMTS18 MYH6 CBLB DROSHA ANGPT4 GABARAPL1 RAB7A LRRN4 NID1 GAPDH HNF4A NOTCH1 RAB6A RHOF WNT2 UBBP4 EPHA6 FRMD6 RAG1 AR
FXYD5 ZNF492 FLT1 ERBB4 FGF2 CD200 DOK2 KITLG EFNB1 ACTA1 TGFB1 ISLR JAG2 THBS2 LMO2 PSMD4 EGF INSR PDGFA EPHA7 RHOA OR13A1 PLCD1 MAPK3 SHC4
PLVAP HOXA5 CGNL1 APP ANGPT1 GGT2P TSLIG2 NOTCH4 LOX GATA2 EFNA2 POSTN CAT ADIPOQ LRIT1 EZR PTPRN2 FRS3 FGF11 VWA1 RHOD TGFB2 MMP14 GJA5 NES
DOCK3 JAK2 WASL TLR2 ROBO2 THBD EMC2 NANOG UBC ATF6 SERPINA5 GJA1 HOXB7 MMP3 FN1 APOE PLAU NPHS1 ERBB2 PROM1 HMCN2 ITGB1 UBQLN4 SHB ANGPTL5
RHOB RORA SHC2 CREB3L1 CKAP5 RAMP2 NTRK2 SEMA4D CSHL1 ROBO3 HEY1 HSP90AA1 HPGDS CXCR1 TTN AIF1 MPL HS3ST3A1 ERG CTHRC1 ADGRL4 ITGA2B PLCG2 FGF19 ARHGAP35
CTRL MAP2K7 MYCT1 FOXC2 PRKN EPN1 PTPRC CSMD3 CDH17 SPINT1 EPOR ISG15 SERPINE1 EFNB3 CXCL12 FGF3 EFNA5 CTSC RNASE1 PDGFRB STX7 MMD TINAGL1 ANGPTL6 PROCR
HRAS DOK1 MDK SMAD3 CAV1 STK32C ZFP62 VCAM1 F3 PLCE1 GGT1 PLCL1 FGF1 CLPX DOK5 TYRO3 PINK1 CLASP1 KIF5B ZFAND4 ZEB2 DLL4 VPS51 FAU WFDC2
PRDM10 SHC3 VEGFC MMP8 ANGPTL4 PMCH RBFOX3 NTRK3 IGF1R ACE RHOC FGF14 MAP1LC3C SLC26A10P UNC5B CCL5 CREB3L4 EDN1 ACVRL1 CHAD HHEX FGF17 BOC ERBB3 AXL
ARPC2 MEF2C PLCZ1 CXCR4 COMP CD68 KRAS MAP1LC3B2 IL2 F8 MAG PLCH1 SEC23IP BMP7 BGN PTPN11 WDTC1 EPHA2 EFNA1 LRRK2 SEMA3D PTK2 CADM4 ITPKB PTEN
PCNT NTRK1 ETS2 SEMA3A NCK1 VEGFB TFRC SEMA6B VEGFA MAP1LC3B MEOX2 LYVE1 FER UBL4B EPHA5 PIK3AP1 ANOS1 UBB ESS2 TEK CREB3L3 ZP1 GABARAP RACGAP1 ESM1
FOS DNTT MAL2 ATRX IGSF3 RAB5A CSF2 BMPR1A PIK3CA EGFLAM MMP13 THBS1 PSG5 ATM EPN2 UGDH RPE65 ROBO1 OGN NOTCH3 RNPEP EPHA10 F2RL3 NGFR STAT1
EPHB1 TNNT1 NOS3 GRB10 FBL MYC FLI1 LDLR NID2 SATL1 SLC25A3 CAVIN1 POLR2H ROBO4 LGALS3 UBL7 MYOCD TOPORS EFNA4 CADM1 SELE DNA2 VEGFD F2RL2 RAD23B
NEDD8-MDP1 GPC2 PTGS2 ITGB3 ADGRB3 ENG MPEG1 MMP1 CAPN1 CDH5 TNS1 INCENP TIMP1 ELF2 ANGPTL2 STK32B FGF10 NRP2 PIK3R1 NFATC1 REM1 COL1A2 TLR3 LRRC32 DIAPH2
UBR5 RGS5 ABCA8 CSMD2 CADM3 PODXL DIPK2B UNC119 FGF7 ELN SLC17A7 ACTC1 COL4A2 FGF16 GOLPH3 KDR FGF8 OXT TFPI2 FGF4 TACR1 ENTHD1 OGT KLF4 BMP4
GRB7 RAD23A MRAP CDH2 DCN KIF11 WDFY2 PLCB1 FGF13 SEMA3G LRRK1 ACTG1 ANG PXN SNAI1 SEMA3C CD93 PGF STIM1 INSRR ESAM IL6 ANXA5 ARHGEF15 THY1
DDX41 GJA4 GATD3 EFNA3 TNF TLR4 HGF EGFR TGFBR1 WHAMM BANK1 PLG RAB7B CANX UBQLN2 CXCL8 PLCB2 STAT5B RPS20 ABCB5 ITPKC SOX9 LCTL FGF9 TMEM204
CLIP1 PTPRQ CD22 CLEC1B ANLN LMOD1 TP53 DICER1 EPHB6 VTN HSPG2 ETS1 SLIT3 EPN3 EPHA3 ADAMTS16 A1BG-AS1 LGALS3BP TFPI DLL1 ELMO1 USH2A ALK STAT6 S100A4
PAX7 NGF SPI1 DECR1 IGFBPL1 CCND1 WNT7B FMN1 ENTPD5 MRC1 CDH1 PTGFRN FOXM1 ITIH5 EYS DIAPH1 MMP2 VWF ACTA2 WT1 SLC2A4 TBX1 LCT KALRN FGF21
NRP1 FLT4 KL FRS2 CLASP2 WDR73 COL4A1 ROCK1 IL4 LGALS4 CLEC3B RASGRP3 NT5E PECAM1 FGD5 ANGPTL7
